Cell envelope Sec protein transport complex
Homo sapiens, Enrichr library Jensen COMPARTMENTS

Set type: proteins located in a subcellular compartment
Resource: http://compartments.jensenlab.org/

Genes (9):
ACTA1, ASPH, CLPP, GRPEL1, HSPD1, NLRC4, OXA1L, SLC9C1, STXBP1
